Organism: Homo sapiens
Source: Enrichr library Rummagene signatures
Set type: gene sets mined from supplementary tables of open-access papers
Resource: https://rummagene.com/

Labelled up (75):
- ACVR2A (activin A receptor type 2A)
- AFF2 (ALF transcription elongation factor 2)
- AFTPH (aftiphilin)
- ARID1A (AT-rich interaction domain 1A)
- ARL8B (ARF like GTPase 8B)
- BRWD1 (bromodomain and WD repeat domain containing 1)
- CARD6 (caspase recruitment domain family member 6)
- CCDC7 (coiled-coil domain containing 7)
- CDKAL1 (CDKAL1 threonylcarbamoyladenosine tRNA methylthiotransferase)
- CHIC1 (cysteine rich hydrophobic domain 1)
- CLK1 (CDC like kinase 1)
- CLNS1A (chloride nucleotide-sensitive channel 1A)
- CNOT1 (CCR4-NOT transcription complex subunit 1)
- COL5A1 (collagen type V alpha 1 chain)
- COX5A (cytochrome c oxidase subunit 5A)
- CRPPA (CDP-L-ribitol pyrophosphorylase A)
- CUL1 (cullin 1)
- DCUN1D4 (defective in cullin neddylation 1 domain containing 4)
- DNAJC3 (DnaJ heat shock protein family (Hsp40) member C3)
- EPHB4 (EPH receptor B4)
- ERC1 (ELKS/RAB6-interacting/CAST family member 1)
- FAM120A (family with sequence similarity 120 member A)
- FBXO7 (F-box protein 7)
- FGD6 (FYVE, RhoGEF and PH domain containing 6)
- FN1 (fibronectin 1)
- FTO (FTO alpha-ketoglutarate dependent dioxygenase)
- GDI2 (GDP dissociation inhibitor 2)
- GSE1 (Gse1 coiled-coil protein)
- HERC1 (HECT and RLD domain containing E3 ubiquitin protein ligase family member 1)
- HOMER1 (homer scaffold protein 1)
- KIDINS220 (kinase D interacting substrate 220)
- KLHL24 (kelch like family member 24)
- KRABD5 (KRAB domain containing 5)
- MINAR1 (membrane integral NOTCH2 associated receptor 1)
- MNAT1 (MNAT1 component of CDK activating kinase)
- NEIL3 (nei like DNA glycosylase 3)
- NFATC3 (nuclear factor of activated T cells 3)
- OGA (O-GlcNAcase)
- PAIP2 (poly(A) binding protein interacting protein 2)
- PRIMPOL (primase and DNA directed polymerase)
- PRRG1 (proline rich and Gla domain 1)
- PRUNE2 (prune homolog 2 with BCH domain)
- PSMB1 (proteasome 20S subunit beta 1)
- PTK2 (protein tyrosine kinase 2)
- PTPRM (protein tyrosine phosphatase receptor type M)
- RANBP9 (RAN binding protein 9)
- RARS1 (arginyl-tRNA synthetase 1)
- RLF (RLF zinc finger)
- RNF10 (ring finger protein 10)
- RPAP2 (RNA polymerase II associated protein 2)
- SAMD4A (sterile alpha motif domain containing 4A)
- SCLT1 (sodium channel and clathrin linker 1)
- SEC31A (SEC31 homolog A, COPII component)
- SELENOI (selenoprotein I)
- SEMA3C (semaphorin 3C)
- SENP6 (SUMO specific peptidase 6)
- SGCD (sarcoglycan delta)
- SLAIN2 (SLAIN family member 2)
- SLTM (SAFB like transcription modulator)
- SNRK (SNF related kinase)
- SPATA7 (spermatogenesis associated 7)
- SPPL3 (signal peptide peptidase like 3)
- STIL (STIL centriolar assembly protein)
- TEX9 (testis expressed 9)
- TGFB1 (transforming growth factor beta 1)
- TMEM165 (transmembrane protein 165)
- TMEM50A (transmembrane protein 50A)
- TNPO3 (transportin 3)
- TTLL11 (tubulin tyrosine ligase like 11)
- UBE2Q2 (ubiquitin conjugating enzyme E2 Q2)
- UBQLN1 (ubiquilin 1)
- ZBTB20 (zinc finger and BTB domain containing 20)
- ZCCHC2 (zinc finger CCHC-type containing 2)
- ZNF532 (zinc finger protein 532)
- ZNF638 (zinc finger protein 638)

Gene list: PMC8917736-13018 2022 3059 MOESM2 ESM.xlsx-up-regulated circRNAs-Unnamed 30
Study: PMC8917736
